Organism: Xenopus laevis
Source: Alliance of Genome Resources disease annotations
Evidence codes: IEA electronic annotation

Associated genes (2):
- nf1.S (neurofibromin 1 S homeolog): implicated via orthology, IEA based on NF1 (Hsa)
- nf1.L (neurofibromin 1 L homeolog): implicated via orthology, IEA based on NF1 (Hsa)

Disease: plexiform neurofibroma
A type of neurofibroma manifesting as a diffuse overgrowth of subcutaneous tissue, usually involving the face, scalp, neck, and chest but occasionally occurring in the abdomen or pelvis. The tumors tend to progress, and may extend along nerve roots to eventually involve the spinal roots and spinal cord. This process is almost always a manifestation of NEUROFIBROMATOSIS 1. (From Adams et al., Principles of Neurology, 6th ed, p1016; J Pediatr 1997 Nov;131(5):678-82)
Identifier: DOID:5151
Synonyms: Elephantiasis Neuromatosis; Pachydermatocele; Plexiform Neurofibromas; Plexiform Neuroma; Plexiform Neuromas; Tumor Royale
Parent terms: is a neurofibroma
